T cell - Respiratory System
Homo sapiens, Enrichr library HuBMAP ASCTplusB augmented 2022

Set type: marker genes of a cell type
Resource: https://hubmapconsortium.github.io/ccf-asct-reporter/

Genes (100):
TBX21, CD3E, CD300A, FGR, NKG7, PTGDR, SLAMF6, MYO1G, CD69, CD247, CTLA4, SIT1, CXCR3, CCL4, C1QB, GZMH, CCR2, ZNF831, ICOS, CD52, IKZF1, GPR171, SIRPG, BIN2, TRBC2,
VSIG4, TRGC2, CST7, P2RY10, CD5, SLAMF1, ZNF683, CYTIP, RASAL3, PTPRCAP, THEMIS, CEACAM21, CD244, GNLY, ITGAL, SH2D1A, TMEM273, IL2RB, TRDC, CD8B, GIMAP4, TAGAP, PRF1, CD3D, SKAP1,
ZAP70, HCLS1, PIK3R5, SLA, SASH3, GIMAP7, TRBC1, CD2, LCP2, FCGR3A, KLRB1, C1QC, GRAP2, PTPRC, AIF1, PLEK, CD53, PTPN7, CCR5, IL10RA, GIMAP6, GZMA, GZMK, ARHGAP9, DOK2,
SNX20, C1QA, JAML, TRAC, TRGC1, TYROBP, UBASH3A, C11orf21, CCL3, TRAT1, TIGIT, RGS1, NCF4, IL18RAP, TRBV20-1, HLA-DRA, CD96, CD48, CD7, GIMAP5, GZMB, PARVG, CCL4L2, IL2RG, SAMSN1
